# deaminase activity

Organism: Aspergillus nidulans FGSC A4
Source: Gene Ontology annotations
Aspect: molecular function
Evidence codes: IBA biological aspect of ancestor; IEA electronic annotation

Catalysis of the removal of an amino group from a substrate, producing a substituted or nonsubstituted ammonia (NH4+/NH2R).

Genes annotated directly (1):
- ANIA_03194 (amidohydrolase): enables, IBA; IEA

Genes annotated directly: enables, IBA (8):
- ANIA_04125 (RidA family protein)
- ANIA_05543 (RidA family protein)
- ANIA_07040 (uncharacterized protein)
- ANIA_08593 (uncharacterized protein)
- ANIA_09080 (uncharacterized protein)
- ANIA_09123 (RidA family protein)
- ANIA_09338 (RidA family protein)
- ANIA_11062 (putative L-PSP endoribonuclease family protein Brt1)

Genes annotated directly: enables, IEA (4):
- ANIA_05492 (putative CECR1 family adenosine deaminase)
- aah1 (adenine deaminase nadA)
- ANIA_00662 (putative adenosine deaminase)
- ANIA_02494 (uncharacterized protein)

Further genes annotated to more specific terms (10):
- ANIA_08899 (putative 1-aminocyclopropane-1-carboxylate deaminase)
- ANIA_11124 (putative dUTPase)
- ANIA_11146 (cytidine deaminase)
- ANIA_09471 (putative DRAP deaminase)
- ANIA_07429 (deoxycytidine monophosphate deaminase)
- ANIA_06815 (putative guanine deaminase)
- ANIA_10903 (chlorohydrolase family protein)
- ANIA_08872 (uncharacterized protein)
- ANIA_04093 (tRNA-specific adenosine deaminase)
- ANIA_01418 (putative glucosamine-6-phosphate deaminase)

Identifier: GO:0019239
Parent terms: is a hydrolase activity, acting on carbon-nitrogen (but not peptide) bonds
Child terms with annotated genes: adenine deaminase activity (1); adenosine deaminase activity (4); cytidine deaminase activity (1); dCMP deaminase activity (1); glucosamine-6-phosphate deaminase activity (1); 1-aminocyclopropane-1-carboxylate deaminase activity (1); dCTP deaminase activity (1); diaminohydroxyphosphoribosylaminopyrimidine deaminase activity (1); guanine deaminase activity (2); adenosine-phosphate deaminase activity (1)
